vitamin biosynthetic process
Drosophila melanogaster, Gene Ontology annotations

The chemical reactions and pathways resulting in the formation of a vitamin, one of a number of unrelated organic substances that occur in many foods in small amounts and that are necessary in trace amounts for the normal metabolic functioning of the body.

Identifier: GO:0009110
Synonyms: vitamin anabolism; vitamin biosynthesis; vitamin formation; vitamin synthesis
Parent terms: is a vitamin metabolic process; is a small molecule biosynthetic process
Child terms with annotated genes: fat-soluble vitamin biosynthetic process (2); water-soluble vitamin biosynthetic process (6)
Aspect: biological process
Evidence codes: IMP mutant phenotype

Genes annotated directly (1):
- ninaB (neither inactivation nor afterpotential B): involved in, IMP PMID:11158606

Further genes annotated to more specific terms (7):
- CG15343 (uncharacterized protein)
- Rfk (Riboflavin kinase)
- CG14721 (uncharacterized protein)
- sgll (sugarlethal)
- heix (heixuedian)
- Pdxk (Pyridoxal kinase)
- CG31473 (uncharacterized protein)
